Organism: Mus musculus
Source: Alliance of Genome Resources curated wild-type expression
Aspect: anatomical structure

Genes expressed here (6):
- Sp5 (trans-acting transcription factor 5): (TS17, RNA in situ) PMID:11231070
- Nav2 (neuron navigator 2): (TS15, RNA in situ) PMID:15158073
- Fgf8 (fibroblast growth factor 8): (TS17, RNA in situ) PMID:7768185
- Tlx1 (T cell leukemia, homeobox 1): (TS19, RNA in situ) PMID:7908720
- Kit (Kit proto-oncogene receptor tyrosine kinase): (TS17, RNA in situ) PMID:7536655
- Bmp4 (bone morphogenetic protein 4): (TS17, knock-in reporter) PMID:16517216

Further genes annotated to more specific terms (6):
Foxi3, Hoxb1, Hoxb3os, Hoxb5, Prrx2, Sfrp2

Structure: 3rd branchial groove
Identifier: EMAPA:16581
Parent terms: is a branchial groove; part of 3rd branchial arch
Child terms with annotated genes: 3rd branchial groove ectoderm (6); 3rd branchial groove epithelium (2)
